Pfeiffer syndrome type 3
Homo sapiens, Orphanet rare diseases and associated genes

Identifier: ORPHA:93260
Parent terms: is a Pfeiffer syndrome

Associated genes (1):
- FGFR2 (fibroblast growth factor receptor 2): disease-causing germline mutation(s) (gain of function), PMID:20301628
